Organism: Homo sapiens
Source: Harmonizome dataset GeneSigDB Published Gene Signatures
Set type: PubMedID
Association: gene-PubMedID associations by PubMedID of publication reporting gene signature
Measurement: association by data aggregation

Genes (49):
ACTR2 ADD3 AMPH ARHGAP4 BICD1 COL14A1 COL1A1 COL5A2 CTTN CXCR4 DACH1 DOCK4 ERBB2 F11R FAS FASTK FZD7 GJA1 HBEGF HEY1 HOXC8 IFI16 IFNAR2 IGF2R IL15RA
JUP MMP1 MYOM1 NEO1 NKX3-2 PELI1 PLCL1 PLXNB2 POSTN PRKAB2 PTN RAB14 RAB36 RAB3B RAB5B RAB5C RND3 SGCE SMAD5 SPARC TCF21 TMOD1 WASF3 WASL

Gene list: 15150092-Table2
Study: PMID:15150092
Link: http://genesigdb.org/genesigdb/signaturedetail.jsp?signatureId=15150092-Table2
